AGCACUG
Mus musculus, miEAA, miRBase Seed family mature

microRNAs (2):
- mmu-miR-6345
- mmu-miR-6357
